Organism: Sus scrofa
Source: Gene Ontology annotations
Aspect: biological process
Evidence codes: IEA electronic annotation

Genes annotated directly: involved in, IEA (6):
- SPHK2 (sphingosine kinase 2)
- IRF4 (interferon regulatory factor 4)
- GATA3 (GATA binding protein 3)
- RARA (retinoic acid receptor alpha)
- IL1RAP (interleukin 1 receptor accessory protein)
- IL4 (interleukin 4)

GO term: positive regulation of interleukin-13 production
Any process that activates or increases the frequency, rate, or extent of interleukin-13 production.
Identifier: GO:0032736
Synonyms: positive regulation of IL-13 production; up regulation of interleukin-13 production; up-regulation of interleukin-13 production; upregulation of interleukin-13 production
Parent terms: is a positive regulation of cytokine production; is a regulation of interleukin-13 production
Regulates: positively regulates interleukin-13 production
